# TERB1 (telomere repeat binding bouquet formation protein 1)

Organism: Homo sapiens
Source: ChEA3 tissue library, urinary
Content: genes co-expressed with the factor in samples of this tissue

Co-expressed genes (300):
ZNF556, RP11-570L14.1, SLC19A4P, DAND5, ZNF843, RBM22P2, TMEM239, CTRC, CDHR4, CRX, SVOP, RP11-586D19.1, BEND2, DNAAF1, CCDC27, C5AR2, AL354828.1, IZUMO2, CTB-134H23.3, FAM221A, PCDHA9, LRTOMT, RP11-809N15.3, CFAP97D1, PTGES3L,
TSLIG3C, RP11-270M14.1, DNAJC5B, ELOCP33, MORN3, AC111200.2, MS4A10, GFI1B, ZBTB8B, MRPS17P1, CD300LG, RP11-266L9.1, C1orf167, CTD-2521M24.4, WDR31, HAMP, TBC1D27P, MTND2P12, LRRD1, PRSS40A, WFDC8, MPIG6B, NLRP12, CASP16P, AC105339.1,
BRDT, RP11-77H9.1, GPR12, CEACAM8, SV2C, ZNF716, GTF2IP11, OR7D2, ZNF70, RPS6P20, ATP1B4, IHO1, SLC5A5, TLCD2, ABHD1, ADGRD2, RP11-286N22.8, CIBAR1P2, CA6, TCF23, P2RX5-TAX1BP3, TRPC5, CTC-539A10.7, FLJ42102, FCAR,
KRT42P, HMGB1P8, IARS2P1, ZDHHC24, ZBTB25, CNBD2, RP11-307A17.2, PABIR3, DNAAF6, RP13-130D24.1, CTD-3105H18.14, SLC26A8, ZNF674, FCRL2, NKAP, OPRD1, SLC36A3, CA5A, HOATZ, DHODH, SLC24A4, PRR23C, STKLD1, PMCHL1, DRAXIN,
SAG, SPN, TMEM192, IL40, PRR27, RASGRP3, TRUB2, ASB18, CSTL1, TCEANC2, CSF2RA, ZNF793, AP006285.1, AP006285.2, RAD51D, FAAP24, OTUD6A, NPFFR1, ZBTB8A, XAGE5, ZNF382, PRLHR, GPR82, BCAS4, USHBP1,
C2orf81, PSPN, TAF8, CCDC73, OR51E2, ZNF829, PRR19, FRRS1L, MPLKIP, RP1-34L19.1, COL20A1, KIR3DX1, PAAF1, BLOC1S6, SLC13A5, EFCAB11, AP4S1, C1orf141, KCNA7, DMC1, METTL21A, ZNF90P3, HINFP, IL12RB1, PANO1,
FAM227A, ZC3H12D, TMEM266, ZBTB3, STMND1, CYP2B7P, RP5-859M6.1, ATCAY, RP4-701O16.5, NOS2P3, COX6B2, MTO1, RP11-566K19.12, ZNF554, RP11-339B9.1, CIMIP5, ZKSCAN3, XPNPEP3, BNIP3P28, TRIM73, GOSR1, AMD1P4, ZNF766, PRXL2C, SPRED3,
PSMD9, FBXO48, MTND4P30, C17orf75, CCDC81, AKR1D1, ZNF490, MTND1P10, AACS, SLC27A5, ZNF169, ZNF383, LCTL, AL360294.1, GMEB1, GEMIN6, ZSCAN22, AP1M1, RP11-820K3.3, TBXA2R, RPS6KA5, RP11-1016B18.1, CHST12, MDS2, RP11-310N16.1,
RPL29P25, VSIG1, TRAPPC2, SPATA21, LDHBP1, CLVS1, ZNF273, SWSAP1, NME6, RP3-499B10.3, DFFB, CHST6, NANOGP1, NIM1K, EIF3EP2, BCL2L14, COQ6, CCDC38, DYDC1, CTD-3006G17.2, ZIM3, NSRP1, TCEANC, RP11-229P13.2, A1BG,
RP11-805L22.2, SPP2, ZNF665, RP11-58E21.1, IDO2, ZNF713, ART3, E2F3P2, DMBT1L1, RNF222, PDILT, CIDECP1, RP11-624J6.2, MEFV, KLHL33, TSSC2, ARHGAP42P4, RILPL2, DZANK1, PRAM1, GABPB2, CACNG8, GRM6, TLCD3B, AZU1,
FERRY3, ARL11, RP11-44F14.1, KCTD19, OPA3, RP5-961K14.2, SH2D3A, TMEM68, IZUMO1, AC016712.1, SLC52A1, RP11-483G21.3, ST3GAL2, CCL16, AC074019.2, FLT3LG, RP11-648O15.1, ZNF445, RP1-296G17.3, FGF22, RP11-331G2.6, DUSP28, METTL2B, C12orf43, MTPAP,
LPO, ZNF483, HEMK1, RP11-266I3.1, RP11-486A14.1, AKNAD1, LRRC36, RP11-111M22.2, GSDMA, LY9, KRTAP9-6, FAM177A1, PCDHA10, CIROZ, SLIRP-OT1, TSPAN10, RSPH10B2, COX18, CFAP107, MOGAT3, RILPL1, TRIM72, AL353898.1, GNRHR2, FRMPD2
